# uremia

Organism: Caenorhabditis elegans
Source: Alliance of Genome Resources disease annotations
Evidence codes: IEA electronic annotation

A clinical syndrome associated with the retention of renal waste products or uremic toxins in the blood. It is usually the result of RENAL INSUFFICIENCY. Most uremic toxins are end products of protein or nitrogen CATABOLISM, such as UREA or CREATININE. Severe uremia can lead to multiple organ dysfunctions with a constellation of symptoms.

Associated genes (6):
- cat-2 (Biopterin-dependent aromatic amino acid hydroxylase family profile domain-containing protein;Tyrosine 3-monooxygenase): marker via orthology, IEA based on Th (Rno)
- ensh-1 (Fibrinogen C-terminal domain-containing protein): marker via orthology, IEA based on Angpt2 (Rno)
- kin-32 (Inactive tyrosine-protein kinase kin-32): marker via orthology, IEA based on Ptk2 (Rno)
- daf-7 (Dauer larva development regulatory growth factor daf-7): marker via orthology, IEA based on Mstn (Rno)
- mlt-2 (ANK_REP_REGION domain-containing protein): implicated via orthology, IEA based on Anks6 (Rno)
- agl-1 (Glycogen debranching enzyme): implicated via orthology, IEA based on Agl (Rno)

Further genes annotated to more specific terms (10):
C16D9.6, paf-1, paf-2, scav-1, scav-2, scav-3, scav-4, scav-5, scav-6, W01C8.5

Identifier: DOID:4676
Synonyms: uremia of renal origin; uremias
Parent terms: is a kidney failure
Child terms with annotated genes: hemolytic-uremic syndrome (10)
